GO term: U6 snRNP
Species: Xenopus laevis
Database: Gene Ontology annotations
Description: A ribonucleoprotein complex that contains small nuclear RNA U6, the Lsm2-8 heptameric ring complex, as well as several proteins that are unique to the U6 snRNP, most of which remain associated with the U6 snRNA both while the U6 snRNP is free or assembled into the U4/U6 snRNP or into a series of spliceosomal complexes.
Identifier: GO:0005688
Synonyms: snRNP U6
Parent terms: is a spliceosomal snRNP complex
Aspect: cellular component
Evidence codes: IEA electronic annotation

Genes annotated directly: part of, IEA (4):
lsm3.S, lsm3.L, lsm8.S, lsm8.L
